ethanol degradation III
Homo sapiens, Biocyc, Enrichment Map gene sets

Identifier: PWY66-161

Genes (7):
ACSS1, ACSS2, ACSS3, ALDH2, ALDH3A2, CYP2E1, CYP2G1P
